Kinase: RIPK1 (receptor interacting serine/threonine kinase 1)
Organism: Homo sapiens
Source: KEA3, BioGRID 2021 library
Content: binding partners from BioGRID

Interacting proteins (122):
- ABCE1 (ATP binding cassette subfamily E member 1)
- ANGPTL8 (angiopoietin like 8)
- ANXA1 (annexin A1)
- AP1M2 (adaptor related protein complex 1 subunit mu 2)
- ARGLU1 (arginine and glutamate rich 1)
- ATG5 (autophagy related 5)
- ATG7 (autophagy related 7)
- BAG2 (BAG cochaperone 2)
- BIRC2 (baculoviral IAP repeat containing 2)
- BIRC3 (baculoviral IAP repeat containing 3)
- CASP10 (caspase 10)
- CASP8 (caspase 8)
- CBL (Cbl proto-oncogene)
- CCAR2 (cell cycle and apoptosis regulator 2)
- CCDC50 (coiled-coil domain containing 50)
- CDC42BPB (CDC42 binding protein kinase beta)
- CFLAR (CASP8 and FADD like apoptosis regulator)
- CHUK (component of inhibitor of nuclear factor kappa B kinase complex)
- CIT (citron rho-interacting serine/threonine kinase)
- CLIP3 (CAP-Gly domain containing linker protein 3)
- COX5A (cytochrome c oxidase subunit 5A)
- CRADD (CARD and death domain containing adaptor protein)
- CSNK2A1 (casein kinase 2 alpha 1)
- CSNK2A3 (casein kinase 2 alpha 3)
- CYLD (CYLD lysine 63 deubiquitinase)
- DAB2IP (DAB2 interacting protein)
- EGFR (epidermal growth factor receptor)
- EGLN3 (egl-9 family hypoxia inducible factor 3)
- ERN1 (endoplasmic reticulum to nucleus signaling 1)
- FADD (Fas associated via death domain)
- FAS (Fas cell surface death receptor)
- FGL1 (fibrinogen like 1)
- GPX7 (glutathione peroxidase 7)
- HERC2 (HECT and RLD domain containing E3 ubiquitin protein ligase 2)
- HNRNPR (heterogeneous nuclear ribonucleoprotein R)
- HSCB (HscB mitochondrial iron-sulfur cluster cochaperone)
- HSP90AA1 (heat shock protein 90 alpha family class A member 1)
- HSPB1 (heat shock protein family B (small) member 1)
- IKBKB (inhibitor of nuclear factor kappa B kinase subunit beta)
- IKBKE (inhibitor of nuclear factor kappa B kinase subunit epsilon)
- IKBKG (inhibitor of nuclear factor kappa B kinase regulatory subunit gamma)
- ITCH (itchy E3 ubiquitin protein ligase)
- KHDRBS1 (KH RNA binding domain containing, signal transduction associated 1)
- LRRK2 (leucine rich repeat kinase 2)
- MAP3K14 (mitogen-activated protein kinase kinase kinase 14)
- MAP3K3 (mitogen-activated protein kinase kinase kinase 3)
- MAP3K7 (mitogen-activated protein kinase kinase kinase 7)
- MAP3K8 (mitogen-activated protein kinase kinase kinase 8)
- MLF1 (myeloid leukemia factor 1)
- MLKL (mixed lineage kinase domain like pseudokinase)
- MRPS17 (mitochondrial ribosomal protein S17)
- MRPS6 (mitochondrial ribosomal protein S6)
- MTDH (metadherin)
- NHLRC2 (NHL repeat containing 2)
- NOD2 (nucleotide binding oligomerization domain containing 2)
- NTAN1 (N-terminal asparagine amidase)
- NUMBL (NUMB like endocytic adaptor protein)
- OPTN (optineurin)
- OTUD1 (OTU deubiquitinase 1)
- P4HB (prolyl 4-hydroxylase subunit beta)
- PELI1 (pellino E3 ubiquitin protein ligase 1)
- PHLDA1 (pleckstrin homology like domain family A member 1)
- PIDD1 (p53-induced death domain protein 1)
- PRKN (parkin RBR E3 ubiquitin protein ligase)
- PRMT1 (protein arginine methyltransferase 1)
- PYCARD (PYD and CARD domain containing)
- RBCK1 (RANBP2-type and C3HC4-type zinc finger containing 1)
- RFFL (ring finger and FYVE like domain containing E3 ubiquitin protein ligase)
- RIPK1 (receptor interacting serine/threonine kinase 1)
- RIPK2 (receptor interacting serine/threonine kinase 2)
- RIPK3 (receptor interacting serine/threonine kinase 3)
- RNF11 (ring finger protein 11)
- RNF216 (ring finger protein 216)
- RNF31 (ring finger protein 31)
- RP9 (RP9 pre-mRNA splicing factor)
- RPS21 (ribosomal protein S21)
- RPS27A (ribosomal protein S27a)
- RPSA (ribosomal protein SA)
- S100A4 (S100 calcium binding protein A4)
- SLC4A1AP (solute carrier family 4 member 1 adaptor protein)
- SNRPD1 (small nuclear ribonucleoprotein D1 polypeptide)
- SNRPD2 (small nuclear ribonucleoprotein D2 polypeptide)
- SQSTM1 (sequestosome 1)
- SRRM2 (serine/arginine repetitive matrix 2)
- TAB1 (TGF-beta activated kinase 1 (MAP3K7) binding protein 1)
- TAB2 (TGF-beta activated kinase 1 (MAP3K7) binding protein 2)
- TAF4 (TATA-box binding protein associated factor 4)
- TAX1BP1 (Tax1 binding protein 1)
- TBK1 (TANK binding kinase 1)
- THRAP3 (thyroid hormone receptor associated protein 3)
- THSD4 (thrombospondin type 1 domain containing 4)
- TICAM1 (TIR domain containing adaptor molecule 1)
- TLR3 (toll like receptor 3)
- TNF (tumor necrosis factor)
- TNFAIP3 (TNF alpha induced protein 3)
- TNFRSF10B (TNF receptor superfamily member 10b)
- TNFRSF1A (TNF receptor superfamily member 1A)
- TNFRSF1B (TNF receptor superfamily member 1B)
- TNFRSF25 (TNF receptor superfamily member 25)
- TNFSF10 (TNF superfamily member 10)
- TNIP2 (TNFAIP3 interacting protein 2)
- TPP2 (tripeptidyl peptidase 2)
- TRADD (TNFRSF1A associated via death domain)
- TRAF1 (TNF receptor associated factor 1)
- TRAF2 (TNF receptor associated factor 2)
- TRAF3 (TNF receptor associated factor 3)
- TRAF5 (TNF receptor associated factor 5)
- TRIM27 (tripartite motif containing 27)
- TRPC4AP (transient receptor potential cation channel subfamily C member 4 associated protein)
- UBC (ubiquitin C)
- UBE2N (ubiquitin conjugating enzyme E2 N)
- USP1 (ubiquitin specific peptidase 1)
- USP15 (ubiquitin specific peptidase 15)
- USP2 (ubiquitin specific peptidase 2)
- USP20 (ubiquitin specific peptidase 20)
- USP21 (ubiquitin specific peptidase 21)
- USP4 (ubiquitin specific peptidase 4)
- WDR48 (WD repeat domain 48)
- XAF1 (XIAP associated factor 1)
- XIAP (X-linked inhibitor of apoptosis)
- XPO1 (exportin 1)
- YOD1 (YOD1 deubiquitinase)
